Organism: Canis lupus familiaris
Source: Gene Ontology annotations
Aspect: molecular function
Evidence codes: IEA electronic annotation

Genes annotated directly (1):
- CLP1 (cleavage factor polyribonucleotide kinase subunit 1): enables, IEA

GO term: ATP-dependent polyribonucleotide 5'-hydroxyl-kinase activity
Catalysis of the reaction: ATP + 5'-dephospho-RNA = ADP + 5'-phospho-RNA.
Identifier: GO:0051736
Synonyms: ATP-dependent polyribonucleotide kinase activity; ATP-dependent RNA kinase activity
Parent terms: is a ATP-dependent polynucleotide 5'-hydroxyl-kinase activity
